Organism: Mus musculus
Source: Mouse Genome Informatics, Mammalian Phenotype annotations of single-gene genotypes

Genes whose perturbation gives this phenotype (7):
- Atoh1 (atonal bHLH transcription factor 1): Atoh1<tm1Hzo>/Atoh1<tm1Hzo> PMID:9367153; Atoh1<tm2Hzo>/Atoh1<tm2Hzo> PMID:10662643; Atoh1<trhl>/Atoh1<trhl> PMID:24265785
- Cxcr4 (C-X-C motif chemokine receptor 4): Cxcr4<tm1Qma>/Cxcr4<tm1Qma> PMID:9689100
- Dab1 (disabled 1): Dab1<tm2Cpr>/Dab1<tm2Cpr> PMID:10959835; Dab1<scm-3J>/Dab1<scm-3J>
- Lmnb2 (lamin B2): Lmnb2<tm1Ccof>/Lmnb2<tm1Ccof> PMID:20145110
- Nfib (nuclear factor I/B): Nfib<tm1Rmg>/Nfib<tm1Rmg> PMID:15632069
- Plxnb2 (plexin B2): Plxnb2<tm1Rkun>/Plxnb2<tm1Rkun> PMID:17554007
- Reln (reelin): Reln<rl-tg>/Reln<rl-tg> PMID:7972007

Phenotype: absent cerebellar foliation
missing small branches of the cerebellar lobules
Identifier: MP:0000853
Synonyms: absence of cerebellum foliation; lack of cerebellar foliation; lack of cerebellum foliation; loss of cerebellar foliation; loss of cerebellum foliation
Parent terms: is a abnormal cerebellar foliation
